# TRPM6

Organism: Homo sapiens
Source: Harmonizome dataset KEA Substrates of Kinases
Set type: kinase
Association: substrate-kinase associations from low-throughput or high-throughput phosphoproteomics data
Measurement: association by data aggregation

transient receptor potential cation channel, subfamily M, member 6. This gene is predominantly expressed in the kidney and colon, and encodes a protein containing an ion channel domain and a protein kinase domain. It is crucial for magnesium homeostasis, and plays an essential role in epithelial magnesium transport and in the active magnesium absorption in the gut and kidney. Mutations in this gene are associated with hypomagnesemia with secondary hypocalcemia. Alternatively spliced transcript variants encoding different isoforms have been noted for this gene. [provided by RefSeq, Apr 2010] (NCBI Entrez Gene Database, 140803)

Genes (1):
- TRPM6 (transient receptor potential cation channel subfamily M member 6)

Link: http://www.ncbi.nlm.nih.gov/gene/140803
